Transmembrane transport: other
Caenorhabditis elegans, WormCat

Genes (50):
- cnnm-1 (Metal transporter cnnm-1)
- cho-1 (High-affinity choline transporter 1)
- Y39E4B.5 (Major facilitator superfamily (MFS) profile domain-containing protein)
- vem-1 (Protein vem-1)
- che-14 (SSD domain-containing protein)
- sid-2 (Systemic RNA interference defective protein 2)
- catp-7 (Cation-transporting ATPase)
- asna-1 (ATPase asna-1)
- xpo-1 (Exportin-1 C-terminal domain-containing protein;Importin N-terminal domain-containing protein)
- R02F11.3 (Cation efflux protein cytoplasmic domain-containing protein)
- sto-6 (Band 7 domain-containing protein)
- ptd-2 (SSD domain-containing protein)
- nkb-3 (Sodium/potassium-transporting ATPase subunit beta;putative sodium/potassium-transporting ATPase subunit beta-3)
- nstp-5 (UDP-galactose transporter)
- cua-1 (P-type Cu(+) transporter)
- catp-1 (Cation-transporting P-type ATPase N-terminal domain-containing protein)
- catp-5 (Cation-transporting ATPase;Cation-transporting ATPase catp-5)
- sph-1 (MARVEL domain-containing protein)
- del-1 (Amiloride-sensitive sodium channel subunit alpha;Degenerin del-1)
- F21F3.4 (DUF4708 domain-containing protein)
- folt-2 (Folate-like transporter 2)
- catp-8 (putative manganese-transporting ATPase catp-8)
- ced-8 (Cell death abnormality protein 8)
- C50E3.11 (uncharacterized protein)
- catp-6 (Cation-transporting ATPase 13A3;Cation-transporting P-type ATPase N-terminal domain-containing protein;putative cation-transporting ATPase catp-6)
- cnnm-2 (Metal transporter cnnm-2)
- gldi-7 (Sodium/potassium-transporting ATPase subunit beta-1-interacting protein)
- nkb-1 (Sodium/potassium-transporting ATPase subunit beta-1)
- smp-1 (Sema domain-containing protein;Semaphorin-1A)
- cup-4 (Acetylcholine receptor-like protein cup-4)
- nstp-4 (UDP-N-acetylglucosamine/UDP-N-acetylgalactosaminetransporter nstp-4)
- nipa-1 (Magnesium transporter NIPA2)
- ttr-6 (Transthyretin-like family protein)
- C30E1.4 (SID1 transmembrane family member 1)
- sec-62 (Translocation protein SEC62)
- ent-1 (Equilibrative nucleoside transporter 3)
- nkb-2 (Sodium/potassium-transporting ATPase subunit beta)
- slcf-1 (MFS domain-containing protein)
- unc-13 (Phorbol ester/diacylglycerol-binding protein unc-13;Protein kinase C)
- svop-1 (Putative transporter svop-1)
- sto-2 (Stomatin-2)
- Y73B6BL.31 (Sugar phosphate transporter domain-containing protein)
- ttyh-1 (Protein tweety homolog 1)
- nca-2 (Ion transport domain-containing protein)
- del-2 (DEgenerin Like)
- pst-1 (Adenosine 3'-phospho 5'-phosphosulfate transporter 1)
- catp-3 (Cation-transporting P-type ATPase N-terminal domain-containing protein)
- catp-2 (Cation-transporting P-type ATPase N-terminal domain-containing protein)
- unc-80 (Protein unc-80)
- ZK686.3 (putative dolichyl-diphosphooligosaccharide--protein glycosyltransferase subunit 3)
